Organism: Macaca mulatta
Source: Gene Ontology annotations
Aspect: biological process
Evidence codes: IEA electronic annotation

Genes annotated directly (1):
- FBXO5 (F-box protein 5): involved in, IEA

GO term: negative regulation of DNA endoreduplication
Any process that stops, prevents, or reduces the frequency, rate or extent of DNA endoreduplication.
Identifier: GO:0032876
Synonyms: down regulation of DNA endoreduplication; down-regulation of DNA endoreduplication; downregulation of DNA endoreduplication; negative regulation of DNA endoreplication; negative regulation of DNA re-duplication
Parent terms: is a negative regulation of cell cycle process; is a regulation of DNA endoreduplication; is a negative regulation of DNA-templated DNA replication
Regulates: negatively regulates DNA endoreduplication
